neurofibromas
Homo sapiens, Harmonizome dataset GeneRIF Biological Term Annotations

A moderately firm, benign, encapsulated tumor resulting from proliferation of SCHWANN CELLS and FIBROBLASTS that includes portions of nerve fibers. The tumors usually develop along peripheral or cranial nerves and are a central feature of NEUROFIBROMATOSIS 1, where they may occur intracranially or involve spinal roots. Pathologic features include fusiform enlargement of the involved nerve. Microscopic examination reveals a disorganized and loose cellular pattern with elongated nuclei intermixed with fibrous strands. (From Adams et al., Principles of Neurology, 6th ed, p1016). An intraneural or extraneural neoplasm arising from nerve tissues and neural sheaths. It is composed of perineurial-like fibroblasts and Schwann cells. It usually presents as a localized cutaneous lesion and less often as a circumscribed peripheral nerve mass. Patients with neurofibromatosis type 1 present with multiple masses. Neurofibromas which arise from major nerves and plexiform neurofibromas are precursor lesions to malignant peripheral nerve sheath tumors.|A moderately firm, benign, encapsulated tumor resulting from proliferation of SCHWANN CELLS and FIBROBLASTS that includes portions of nerve fibers. The tumors usually develop along peripheral or cranial nerves and are a central feature of NEUROFIBROMATOSIS 1, where they may occur intracranially or involve spinal roots. Pathologic features include fusiform enlargement of the involved nerve. Microscopic examination reveals a disorganized and loose cellular pattern with elongated nuclei intermixed with fibrous strands (MeSH). (Experimental Factor Ontology, EFO_0000622)

Set type: biological term
Association: gene-biological term associations from literature-supported statements describing functions of genes
Measurement: association by literature curation

Genes (14):
- CCN3 (cellular communication network factor 3)
- TNXB (tenascin XB)
- CDKN2B-AS1 (CDKN2B and CDKN2A antisense cis and trans regulatory RNA 1)
- IRS2 (insulin receptor substrate 2)
- S100B (S100 calcium binding protein B)
- NES (nestin)
- CCN1 (cellular communication network factor 1)
- UHMK1 (U2AF homology motif kinase 1)
- PTEN (phosphatase and tensin homolog)
- SEMA4F (ssemaphorin 4F)
- TNC (tenascin C)
- EGFR (epidermal growth factor receptor)
- NF1 (neurofibromin 1)
- CCN4 (cellular communication network factor 4)
